Organism: Caenorhabditis elegans
Source: WormBase phenotype annotations

Genes whose perturbation gives this phenotype (34):
- drh-3 (Helicase ATP-binding domain-containing protein): (RNAi) WBPaper00031021; (RNAi) WBPaper00035270
- set-4 (Histone-lysine N-methyltransferase Suv4-20): (allele) WBPaper00046016
- him-1 (Structural maintenance of chromosomes protein 1): (RNAi) WBPaper00034684
- T07G12.20: (allele) WBPaper00035521
- coh-3 (Rad21/Rec8-like protein C-terminal eukaryotic domain-containing protein): (RNAi) WBPaper00034684
- sir-2.1 (NAD-dependent protein deacetylase sir-2.1): (allele) WBPaper00046016
- mett-10 (U6 small nuclear RNA (adenine-(43)-N(6))-methyltransferase): (allele) WBPaper00034719
- ego-1 (RNA-directed RNA polymerase): (RNAi) WBPaper00035270
- npp-9 (Nuclear Pore complex Protein): (RNAi) WBPaper00005637
- air-1 (Aurora kinase): (RNAi) WBPaper00003325
- rec-8 (Meiotic recombination protein rec-8): (RNAi) WBPaper00024355
- knl-1 (Outer kinetochore KNL1 complex subunit knl-1): (RNAi) WBPaper00037073; (RNAi) WBPaper00006142
- imb-1 (Importin N-terminal domain-containing protein): (RNAi) WBPaper00005637
- brc-1 (Breast cancer type 1 susceptibility protein homolog;RING-type E3 ubiquitin transferase BRCA1): (RNAi) WBPaper00006342
- rad-51 (DNA repair protein RAD51 homolog): (RNAi) WBPaper00031021; (RNAi) WBPaper00005134; (RNAi) WBPaper00005784
- F32E10.5 (Tudor domain-containing protein): (allele) WBPaper00059355
- arl-5 (ADP-ribosylation factor-like protein 5): (RNAi) WBPaper00024631
- fem-3 (Sex-determination protein fem-3): (allele) WBPaper00035521
- dpy-30 (Dosage compensation protein dpy-30): (allele) WBPaper00046016; (RNAi) WBPaper00046016
- ran-3 (Regulator of chromosome condensation): (RNAi) WBPaper00005637
- ima-2 (Importin subunit alpha-2): (RNAi) WBPaper00005637
- syp-3 (Synaptonemal complex protein 3): (RNAi) WBPaper00030764
- K04C2.t3 (tRNA-Lys): (RNAi) WBPaper00006342
- ekl-1 (Tudor domain-containing protein): (RNAi) WBPaper00035270
- dpy-27 (Chromosome condensation protein dpy-27): (RNAi) WBPaper00046016
- ran-1 (GTP-binding nuclear protein ran-1): (RNAi) WBPaper00005637
- brd-1 (BRCA1-associated RING domain protein 1): (RNAi) WBPaper00006342
- zim-2 (C2H2-type domain-containing protein): (allele) WBPaper00035521
- top-3A (DNA topoisomerase 3): (RNAi) WBPaper00005100
- dpy-21 (Lysine-specific demethylase 9): (allele) WBPaper00046016; (RNAi) WBPaper00046016
- set-1 (Histone-lysine N-methyltransferase set-1;SET domain-containing protein): (allele) WBPaper00046016
- csr-1 (Piwi domain-containing protein): (RNAi) WBPaper00035270
- ran-2 (Ran GTPase-activating protein 2): (RNAi) WBPaper00005637
- cec-4 (Chromo domain-containing protein cec-4): (allele) WBPaper00059355

Further genes annotated to more specific terms (14):
- hcp-1 (HoloCentric chromosome binding Protein)
- hcp-2 (HoloCentric chromosome binding Protein)
- hcp-3 (Histone H3-like centromeric protein hcp-3)
- hcp-4 (HoloCentric chromosome binding Protein)
- him-10 (Kinetochore protein Nuf2 homolog)
- klp-19 (Kinesin-like protein klp-19)
- knl-3 (Kinetochore NuLl)
- mrg-1 (Mortality factor related protein 1)
- npp-5 (Nuclear pore complex protein 5)
- pot-1 (Protection of telomeres homolog 1)
- T10B5.3 (Small-subunit processome Utp12 domain-containing protein;Utp12 domain-containing protein)
- tbg-1 (Tubulin gamma chain)
- Y43F4B.11 (ncRNA)
- Y43F4B.12 (ncRNA)

Phenotype: chromosome morphology variant
Variations in the form or composition of a structure in the cell nucleus which contains the genetic material encoded as DNA and surrounded by histone proteins and other regulatory elements compared to control. In C. elegans the normal cell contains 5 pairs of 'autosomes' and one or two X chromosomes (Wormatlas).
Identifier: WBPhenotype:0001348
Parent terms: is a nuclear appearance variant
Child terms with annotated genes: telomere morphology variant (1); kinetochore organization variant (17); mitotic chromatin remodeling variant (1); intranuclear chromatin localization variant (3)
